transcription factor TFIIE complex
Gallus gallus, Gene Ontology annotations

A transcription factor which in humans consists of a complex of two alpha and two beta chains. Recruits TFIIH to the initiation complex and helps activate both RNA polymerase II and TFIIH.

Identifier: GO:0005673
Parent terms: is a RNA polymerase II transcription regulator complex; part of RNA polymerase II, holoenzyme
Aspect: cellular component
Evidence codes: IBA biological aspect of ancestor; IEA electronic annotation

Genes annotated directly (3):
- GTF2E1 (general transcription factor IIE subunit 1): part of, IBA; IEA
- GTF2E2 (general transcription factor IIE subunit 2): part of, IEA
- LOC428778 (general transcription factor IIE subunit 1-like): part of, IBA
